communication disorder
Rattus norvegicus, Alliance of Genome Resources disease annotations

A specific developmental disorder that involves specific developmental disorders of speech and language.

Identifier: DOID:2033
Synonyms: Acquired Communication Disorder; acquired communication disorders; Childhood Communication Disorder; childhood communication disorders; Communication Disabilities; Communication Disability
Parent terms: is a specific developmental disorder; is a Neurobehavioral Manifestations; is a Neurodevelopmental Disorders
Child terms with annotated genes: agnosia (27); learning disability (15); speech disorder (20); language disorder (37)
Evidence codes: IEA electronic annotation

Associated genes (3):
- Ddb1 (damage-specific DNA binding protein 1): implicated via orthology, IEA based on DDB1 (Hsa)
- Ndufa11 (NADH:ubiquinone oxidoreductase subunit A11): implicated via orthology, IEA based on NDUFA11 (Hsa)
- Col6a3 (collagen type VI alpha 3 chain): implicated via orthology, IEA based on COL6A3 (Hsa)

Further genes annotated to more specific terms (86):
Stim1 Gamt Ntng2 Cacna1c Pik3r5 Gon4l Drd2 Dclk1 Taf8 Zfp142 Ikbkg Med16 Diaph1 Elavl4 Thumpd1 Eef1d Taf8l1 Rnu4-2 Meis2 Foxp2 Ap4e1 Tiam2 Il1rn Orai1 Tanc1
Pnkp Inpp4a Prpsap2 F5 Gatm Otof Cacna1i Dhx30 Mef2c Tnpo2 Flvcr1 Tiam1 Gria2 Prps1l1 Timm8a1 Setd1b Dscaml1 Timm8a1-ps1 Dcdc2a Ankk1 Madd Sel1l Fbxw7 Syn1 Smg9
Chd3 Aptx Prps1 Cntnap2 Rnf168 Gnai1 Nav3 Tnrc6b Tmem43 Ywhaz Tanc2 Timm8b Timm8a2 Foxp1 Aifm1 Gabbr1 Polg Prpsap1 Dnaaf4 Dclk2 Diaph2 Setx Tm4sf20 Cct3 Timm13
Setd1a Fdxr Slc6a4 Arpc4 Drd4 Cnot1 Diaph3 Zc4h2 Ube4a Prps1l3 Tnpo1
